# replication fork

Organism: Caenorhabditis elegans
Source: Gene Ontology annotations
Aspect: cellular component
Evidence codes: IBA biological aspect of ancestor

The Y-shaped region of a replicating DNA molecule, resulting from the separation of the DNA strands and in which the synthesis of new strands takes place. Also includes associated protein complexes.

Genes annotated directly (3):
- polh-1 (DNA polymerase eta): is active in, IBA
- rfs-1 (RAD51-like protein 1): is active in, IBA
- T24H7.9 (GyrI-like small molecule binding domain-containing protein): is active in, IBA

Further genes annotated to more specific terms (24):
- ctf-4 (WDHD1/CFT4 second beta-propeller domain-containing protein)
- D1007.8 (Nucleic acid-binding, OB-fold protein)
- div-1 (DNA polymerase alpha subunit B)
- F44B9.8 (putative replication factor C subunit 5)
- mcm-10 (Protein MCM10 homolog)
- pold-1 (DNA polymerase delta catalytic subunit)
- pold-2 (putative DNA polymerase delta small subunit)
- pri-1 (DNA primase small subunit)
- pri-2 (DNA primase large subunit)
- R03H10.6 (Replication protein A OB domain-containing protein)
- R03H10.7 (Replication protein A OB domain-containing protein)
- R04F11.3 (DNA polymerase delta subunit 3)
- rfc-1 (Replication factor C subunit 1)
- rfc-2 (Replication factor C subunit 2)
- rfc-3 (Replication factor C subunit 3)
- rfc-4 (Replication factor C subunit 4)
- rpa-1 (putative replication factor A 73 kDa subunit)
- rpa-2 (Replication protein A C-terminal domain-containing protein)
- rpa-4 (RPA_C domain-containing protein;Replication protein A C-terminal domain-containing protein)
- smrc-1 (SWI/SNF-related matrix-associated actin-dependent regulator of chromatin subfamily A-like protein 1 homolog)
- T24C4.5 (DNA primase)
- tim-1 (Protein timeless homolog)
- tipn-1 (Protein TIPIN homolog)
- twnk-1 (SF4 helicase domain-containing protein)

Identifier: GO:0005657
Parent terms: is a cellular anatomical structure; part of chromosome
Child terms with annotated genes: DNA replication factor C complex (5); replisome (14); nuclear replication fork (19)
